# increased circulating creatine kinase level

Organism: Mus musculus (genes given as human orthologs)
Source: Harmonizome dataset MPO Gene-Phenotype Associations
Set type: phenotype
Association: gene-phenotype associations from phenotyping studies of knockout mice
Measurement: association by various assays depending on phenotype

an elevation in the concentration in the blood of an enzyme that catalyzes the reversible transfer of creatine to phosphocreatine (Mammalian Phenotype Ontology, MP_0010090)

Genes (19):
- CAPN3 (calpain 3)
- CAV3 (caveolin 3)
- COL4A1 (collagen type IV alpha 1 chain)
- DMD (dystrophin)
- DYSF (dysferlin)
- EPB41 (erythrocyte membrane protein band 4.1)
- FKRP (fukutin related protein)
- GHR (growth hormone receptor)
- IGHMBP2 (immunoglobulin mu DNA binding protein 2)
- ITGA7 (integrin subunit alpha 7)
- LARGE1 (LARGE xylosyl- and glucuronyltransferase 1)
- MPV17 (mitochondrial inner membrane protein MPV17)
- NOS3 (nitric oxide synthase 3)
- SGCA (sarcoglycan alpha)
- SGCD (sarcoglycan delta)
- SGCG (sarcoglycan gamma)
- SYNC (syncoilin, intermediate filament protein)
- ZDHHC13 (zDHHC palmitoyltransferase 13)
- ZMPSTE24 (zinc metallopeptidase STE24)

Link: http://www.informatics.jax.org/searches/Phat.cgi?id=MP:0010090
